Organism: Drosophila melanogaster
Source: FlyBase gene groups

Members (4):
PPO2, stw, PPO3, PPO1

Gene group: Phenoloxidases (PO)
Identifier: FBgg0000723
Parent terms: subgroup of Monooxygenases (MOOX); subgroup of Diphenol oxidoreductases, oxygen as acceptor (OXRDPO)
